Relations of Homo sapiens PHACTR1 in curated interaction databases, through Pathway Commons

PHACTR1 interacts with ACTA1 (BioGRID/HPRD) [PMID 15107502]; C14orf119 (IntAct/BioGRID) [PMID 32296183]; CBX8 (IntAct/BioGRID) [PMID 32296183]; EIF4B (IntAct/BioGRID) [PMID 30021884]; H2BC9 (IntAct/BioGRID) [PMID 30021884]; LINC00839 (BioGRID) [PMID 30631154]; PPP1CA (BioGRID/HPRD) [PMID 15107502]; TRIM25 (BioGRID) [PMID 29117863].